Transcription factor: ZNF426 (zinc finger protein 426)
Species: Homo sapiens
Database: ChEA3, Enrichr query co-occurrence library
Content: the 300 genes that most often appear with the factor in gene lists submitted for enrichment analysis

Co-occurring genes (299):
EGR1 NCOA3 HOOK2 LCOR BHLHE40 PXDN TXNIP SERPINB8 CDKN1A AURKB DDIT4 CITED2 THBS1 FOS PDPK1 ATF3 POLR1B DUSP6 LRIG1 ABCA1 POLR1G FEM1C CPA4 PMAIP1 ZNF91
DDR2 JUN CHD6 VSIG2 CSTB TRAF3 RGS2 CCN2 MELTF FZD9 JUNB ID1 POPDC1 KLF6 SRCAP SMIM29 ADM HOOK1 KLF4 FADS1 OSER1 ANXA1 HHAT FGFR1 ZNF43
PTGS2 MRTFA SLC2A3 SGK1 SOX4 ZNF260 SESN3 ZNF121 ZNF256 CCND2 TNFAIP3 KLHL24 BTG2 PPP1R15A TINAGL1 LDLR ARL4C IGFBP3 CEMIP2 IFIT3 PKN1 CTDSP2 YOD1 ARID5B VCAN
DUSP12 ZNF268 CCND1 NRIP1 HBEGF ZNF14 KLF7 CHAC1 PCDHB16 GNPDA1 ZNF562 ZNF266 ZMAT3 ID3 FN1 PRKCSH MLF2 PHLDA1 KLF10 VEGFA HECA PRNP MSMO1 ZNF431 MAFB
MDM2 ID2 CXCL8 ZNF136 PIGU CDK6 RHOB IFIT1 ZNF529 ITM2C DHX8 TAOK1 PLPPR3 CPEB4 PLK2 SLC7A11 FOXO3 IER3 ZNF561 ZKSCAN1 GDF15 EFNA2 DUSP5 NFIB ZFP36
ICAM1 GATD3 ZNF264 DNAJB4 MKNK2 DDIT3 MYC ADAMTS1 ZNF551 EPS8 BCAT1 CHD9 IL6ST ZNF281 TP53INP1 ZNF134 KLF12 CFLAR EPRS1 SLC7A5 FOSL1 ZNF331 ZNF791 ZNF557 NIBAN1
ARL5B PLAG1 CLOCK SLFN5 ZBTB20 JARID2 PDLIM5 GEM SMG1 ETS1 UTRN AGO2 ZNF432 HSPA4L GADD45A SLC38A1 CCNG2 EFNB2 PRDM1 ZEB1 HMGCS1 H2BC5 ATP1B1 CXCL10 NFKBIZ
ARHGAP42 S100A4 CDKN2AIP HMOX1 AKAP12 ZNF329 SESN2 SOX9 ZNF616 RND3 SKIL CHEK2 SAMD9L SOCS2 ZNF83 PLEKHA1 BTG1 HBP1 BBX ZNF227 ZNF468 EPHA4 DUSP10 CCN1 IFI44
ASNS IRS2 TRIB1 NDRG1 ZNF253 ZNF772 VLDLR SLC25A21 COLEC11 KDM5B TNIK POLR2D SLC22A5 MAP1B ZNF440 ZNF614 CD44 MXD1 ZFP30 ABCB1 LONP1 LIPG ZNF675 CREBRF HIPK3
ZNF638 GABARAPL1 IRF1 F2R PTP4A3 SERPINB2 HERC5 BIRC3 NUAK1 HIF1A ITGA2 IFIT2 ZNF615 ZC3H12C ABL2 KAT6B ZNF107 ZNF347 ZNF699 CYBRD1 UGCG WNK1 DLEC1 NT5E CYP1B1
NABP1 VIM FKBP14 IGF1R MKI67 DUSP4 MINDY2 H2AC6 ZNF566 TIGAR ZNF429 FANCA GADD45B CNTN1 CELSR1 SOD2 ABLIM1 ZNF254 ZNF627 GARRE1 TGFB2 JAG1 DDX60 SIPA1L2 ATM
NIPBL ZNF480 CPT1A PFKFB3 CADPS2 ZBTB38 JUP NFKBIA MYLIP MAFF FOSL2 NRP1 JMY EGR3 SLC26A2 ZNF606 ZNF567 ZNF273 CA2 EEA1 IFRD1 TUBB2A FBXO32 ATOSA
